microRNA set: Obesity susceptibility
Species: Mus musculus
Database: miEAA, MNDR precursor

microRNAs (1):
- mmu-mir-143
